# regulation of toll-like receptor 4 signaling pathway

Organism: Sus scrofa
Source: Gene Ontology annotations
Aspect: biological process
Evidence codes: IEA electronic annotation

Any process that modulates the frequency, rate, or extent of toll-like receptor 4 signaling pathway.

Genes annotated directly (1):
- PIK3R1 (phosphoinositide-3-kinase regulatory subunit 1): involved in, IEA

Further genes annotated to more specific terms (15):
DAB2IP, F2RL1, IFI35, LBP, MFHAS1, NR1D1, NR1H3, PTPN22, RAB7B, SQSTM1, TAX1BP1, TIRAP, TREM2, TRIM32, WDFY1

Identifier: GO:0034143
Synonyms: regulation of TLR4 signaling pathway; regulation of toll-like receptor 4 signalling pathway
Parent terms: is a regulation of pattern recognition receptor signaling pathway
Regulates: regulates toll-like receptor 4 signaling pathway
Child terms with annotated genes: negative regulation of toll-like receptor 4 signaling pathway (8); positive regulation of toll-like receptor 4 signaling pathway (7)
